GO Biological Process Annotations 2023
Organism: Homo sapiens
Source: Harmonizome
curated annotations of genes with biological processes

XPA (nucleotide-excision repair, DNA damage recognition; The identification of lesions in DNA, such as pyrimidine-dimers, intrastrand cross-links, and bulky adducts. The wide range of substrate specificity suggests the repair complex recognizes distortions in the DNA helix. (Gene Ontology, GO_0000715))
METTL4, MPV17, STOX1 (regulation of mitochondrial DNA metabolic process; Any process that modulates the frequency, rate or extent of mitochondrial DNA metabolic process. (Gene Ontology, GO_1901858))
OXSR1, PAX2, STAT1, TCF21, WNT4 (metanephric mesenchymal cell differentiation; The process in which relatively unspecialized cells acquire specialized structural and/or functional features that characterize the mesenchymal cells of the metanephros as it progresses from its formation to the mature state. (Gene Ontology, GO_0072162))
RAP1GAP (negative regulation of microvillus assembly; Any process that stops, prevents or reduces the frequency, rate or extent of microvillus assembly. (Gene Ontology, GO_1903697))
BNIP1, VCPIP1 (endoplasmic reticulum membrane fusion; The joining of 2 or more lipid bilayer membranes that surround the endoplasmic reticulum. (Gene Ontology, GO_0016320))
FAM168A, PARP1, RPS3 (regulation of base-excision repair)
PJVK, DNM1L, MAVS, MFF (regulation of peroxisome organization; Any process that modulates the frequency, rate or extent of peroxisome organization. (Gene Ontology, GO_1900063))
CRY2 (photoreactive repair; The repair of UV-induced T-T, C-T and C-C dimers by directly reversing the damage to restore the original pyrimidines. (Gene Ontology, GO_0000719))
CIITA, EMILIN1, IL6 (negative regulation of collagen biosynthetic process; Any process that stops, prevents, or reduces the frequency, rate or extent of the chemical reactions and pathways resulting in the formation of collagen, any of a group of fibrous proteins of very high tensile strength that form the main component of connective tissue in animals. (Gene Ontology, GO_0032966))
BAG3, HSPB8, HTT (positive regulation of aggrephagy)
RB1, RNF4, SENP6, TRAPPC12 (regulation of centromere complex assembly; Any process that modulates the rate, frequency, or extent of centromere complex assembly, the aggregation, arrangement and bonding together of proteins and centromeric DNA molecules to form a centromeric protein-DNA complex. (Gene Ontology, GO_0090230))
RIDA, SDS, SDSL (threonine catabolic process; The chemical reactions and pathways resulting in the breakdown of threonine (2-amino-3-hydroxybutyric acid), a polar, uncharged, essential amino acid found in peptide linkage in proteins. (Gene Ontology, GO_0006567))
ALDH2, PARK7 (regulation of dopamine biosynthetic process; Any process that modulates the frequency, rate or extent of dopamine biosynthetic process. (Gene Ontology, GO_1903179))
SLC16A3, SLC16A7, SLC5A8 (pyruvate transport; The directed movement of pyruvate into, out of or within a cell, or between cells, by means of some agent such as a transporter or pore. (Gene Ontology, GO_0006848))
KLRC1 (gamma-delta intraepithelial T cell differentiation)
CBS, CTH, MPST (hydrogen sulfide biosynthetic process; The chemical reactions and pathways resulting in the formation of hydrogen sulfide, H2S. (Gene Ontology, GO_0070814))
CRMP1 (negative regulation of actin filament binding)
CTPS2, DCK, ENPP3, PRPS1, SLC4A7 (pyrimidine nucleotide metabolic process; The chemical reactions and pathways involving a pyrimidine nucleotide, a compound consisting of nucleoside (a pyrimidine base linked to a deoxyribose or ribose sugar) esterified with a phosphate group at either the 3' or 5'-hydroxyl group of the sugar. (Gene Ontology, GO_0006220))
DFFA, DFFB (negative regulation of apoptotic DNA fragmentation; Any process that stops, prevents or reduces the frequency, rate or extent of apoptotic DNA fragmentation. (Gene Ontology, GO_1902511))
ARHGEF15, NEUROD2, ROBO2, SLIT1, TLR2 (negative regulation of synapse organization)
TEX14 (intercellular bridge organization; A process that is carried out at the cellular level which results in the assembly, arrangement of constituent parts, or disassembly of the intracellular bridge. An intracellular bridge is a direct link between the cytoplasms of sister cells that allows cells to communicate with one another. (Gene Ontology, GO_0043063))
IFIT1, MNAT1, SIRT1, TP53 (negative regulation of helicase activity; Any process that stops or reduces the activity of a helicase. (Gene Ontology, GO_0051097))
CCN3, EIF2AK3, GLRA1, JAM2, TMEM98, TNFRSF21 (negative regulation of nervous system process; Any process that stops, prevents, or reduces the frequency, rate or extent of a neurophysiological process. (Gene Ontology, GO_0031645))
ATP6AP2, CX3CR1 (central nervous system maturation)
FN1, ITGA6, RAB8B (cell-substrate junction organization)
HSD17B10, TRMT10C, TRNT1 (mitochondrial tRNA 3'-end processing; The process in which the 3' end of a pre-tRNA molecule is converted to that of a mature tRNA in the mitochondrion. (Gene Ontology, GO_1990180))
IL1RAPL1, PTPRD (trans-synaptic signaling)
MDM2, TAF1 (transcription factor catabolic process)
ESPN (microvillar actin bundle assembly)
NCBP1, NCBP2, NCBP3, PHAX (snRNA export from nucleus; The directed movement of snRNA from the nucleus to the cytoplasm. (Gene Ontology, GO_0006408))
